# r2 part of lateral pontine nuclei

Organism: Mus musculus (genes given as human orthologs)
Source: Harmonizome dataset Allen Brain Atlas Adult Mouse Brain Tissue Gene Expression Profiles
Set type: tissue
Association: gene-tissue associations by differential expression of gene across tissues
Measurement: gene expression by in situ hybridization

High expression (1644):
SYNJ1, SDCBP, NDC1, TTC3, KATNBL1, ITSN1, ZNF770, FTO, NOS2, GTPBP10, AAMP, DET1, KRT14, ATP5F1D, NUDCD1, DMAP1, OSBPL5, IL23A, ZHX1, GFPT2, RBM12, ACSS2, ARRDC5, GTF2A2, LENG1,
NOX4, DNAJC8, POLE3, RAB8A, KLHDC3, WDFY3, DHRS1, NDUFB4, SYT15, NEUROG3, SUV39H2, STIM1, BPIFB6, MRPL21, MFSD2A, DNAAF11, SPTAN1, CARHSP1, BMAL2, GPX4, KYAT1, HMG20B, TRIM50, NKAIN4, MTRR,
SSC4D, EMC6, YPEL3, CRX, RAB5B, AMACR, ARHGEF10L, DNAJC24, KASH5, SLC45A1, LTAP1, CFAP68, VAV1, FGFR1, SPINDOC, SLC16A1, SOWAHB, DBT, TOR1AIP2, PHF23, NUP42, MAGT1, PRICKLE3, FKBP11, RETSAT,
YTHDF2, ESCO2, TCIRG1, IK, FGD6, SCP2, ELMO1, GLYR1, FBXL4, ARSK, TNFSF14, DYNC1H1, MYH3, PEX16, DTNB, NTMT1, RTN2, TXNDC16, LETMD1, ABCC12, PDHB, SPTLC1, ISYNA1, NIPSNAP3A, CDKAL1,
TAS1R1, TRIM68, COX4I1, DEPTOR, MRPL20, RBM17, WFDC8, UNKL, DRG1, ZMAT2, CNTNAP1, AIF1L, TMEM184B, WDR46, ODAM, TMED9, B3GNT8, CRTAC1, DOK7, AVPR2, ILRUN, GRHL2, RAB7B, ANGPT2, PAICS,
CD74, MDK, SEMA4B, FEZ2, VWA1, SLC28A2, CCDC106, SNPH, PLA2G15, PARVG, NFU1, RRP12, LRFN3, SLC27A4, KIF5A, PPIH, C19orf81, AHNAK, OMA1, N4BP2L2, MSLN, SLAMF7, NUDT1, SPP1, CYP4F8,
PRAM1, PRSS23, CCL22, COTL1, DCDC2, PHLDA2, ARF6, TSLIG3C, NRG4, D2HGDH, SCARB2, ARRDC1, CD247, ITGB5, ADH7, NEK5, ITIH5, BCS1L, CLK3, ARHGAP23, RIDA, RPS13, DNAJB8, RNF213, RNF40,
ALG9, GYS1, RAB5A, POU5F1, RUFY2, NFYC, SLC16A3, IARS2, FAM89B, MACROD1, GALK1, DUSP19, FAM199X, STYXL1, TRIM39, TALDO1, PTGES3, RBBP8, MARVELD2, XRCC4, S100A14, ZMAT5, LIPM, UBE2G2, VWF,
GPT, BEND5, MYLK, LSM4, TOB2, TMEM80, CAMSAP3, POU2AF2, CDC73, MRPS22, KEL, TRNP1, HTR3B, EMILIN2, PAPSS1, COX5A, CD209, HAUS8, PHF14, SEC31A, TAP1, BCL2L10, BLMH, RHOG, ECT2,
CYP2E1, NLRP5, ZPR1, SSR2, PLXNA2, LMO4, MMP9, EMP2, PRPF8, P2RY10, MAGEA11, TARS1, HINT3, EIF2B4, MNS1, GJA3, KLHL24, ORC1, CELA1, UPK3B, STX6, PICALM, BPGM, BCO1, CDC42EP1,
AZI2, SLC26A11, C2, QPCT, PLEKHO2, ABHD4, FZR1, SIPA1L2, ANTXR2, TTLL12, INTS1, RARS1, TXNRD2, RABEPK, HHAT, LDLRAP1, HIF3A, SUCLG1, ZNF263, XIRP2, METTL21A, MRPS21, HLA-A, CDK2AP1, PLIN4,
TNN, EBP, DDIT4L, TMEM125, CSRNP1, SGK2, NHSL1, MAPKAP1, KRT25, PMS1, ELOF1, FSTL1, SNX20, GRHPR, MPST, ST6GALNAC4, GPX5, CDH23, ITPRIPL1, GNGT2, LOXL2, LSM2, LUC7L, EXOSC7, LDLRAD3,
G3BP1, PARP12, NHP2, JADE1, RFK, ENPEP, MEPCE, SAYSD1, PGLYRP2, ACTC1, MAB21L3, PDZK1, TUFT1, ZBTB25, STK40, MZT2A, CPXM2, CXCL16, NUDT21, MRPS35, RASSF2, FNBP4, CFDP1, CD47, AIMP1,
UXT, CDKL4, NOTCH3, MPV17L2, CUL4A, PPP1R9B, IRX3, SLC4A1, TXNL4A, TTYH2, HOXC10, C2orf76, ACTG2, ATG7, POPDC2, PRR5, PCNP, SLC22A6, NDUFB3, SDSL, TMCC2, DPY19L2, TASP1, MARF1, PAQR8,
TNFRSF17, FANK1, WNK1, SURF2, CCL21, CNGA2, BET1, RBMX2, HOXA5, DHRS3, ARHGEF18, FBXO31, ACOXL, FGF9, LAMA1, OCEL1, AKAP10, CCRL2, ACRBP, CAV1, ABCA12, GGT1, KIF2C, MRGPRX1, RIOK2,
PAFAH2, IL20RA, HYCC1, GTF2F2, HEMK2, FIBIN, ZNF2, GK2, DES, ARG1, TMEM143, FA2H, TMEM38B, FBXO44, CDC20, DCAF17, RAD51, SHROOM1, ZWILCH, PSMG2, PIGN, GRIN2D, UGT2B28, GNGT1, PRMT6,
PDGFB, FTCD, SDC3, FHL5, INTS9, FASTKD5, CANT1, SLC47A1, SYNJ2, COL5A2, FARS2, CCDC93, ZBTB11, TMEM53, FAABTP, OPA1, RNMT, CRISPLD2, MPLKIP, BRMS1L, RAB6B, GNB1L, FTSJ1, C1QTNF2, LRRC14B,
LRRD1, RSBN1L, KCNC4, COL12A1, SYTL4, TMEM71, LOC100129520, FASLG, DUSP11, GFI1, SLC17A2, CYP1B1, AZGP1, MYH10, GLCCI1, NUAK1, PNPLA2, EPPIN-WFDC6, BMP15, ANKRD11, APBA3, RPL35A, FOXRED2, ZBTB1, DCPH1,
GTF2E2, AGFG2, TMEM219, SLC15A2, BRWD3, PFN4, CD81, FOXS1, CCNB1, ZFP91, MMP11, TMCC3, AARSD1, EAF2, MORN5, SNU13, ASPN, PPEF1, RANBP17, LDOC1, CD200R1, HSPG2, PROKR2, KATNIP, PELO,
MYL9, ANKRD24, AKR1B10, ZC3H11D, MPPE1, NADSYN1, MAP3K4, GCLC, RNF139, SERPINB1, MATN1, ADAM9, SLC44A4, YTHDF3, FLT4, RBPMS2, PLEKHF1, NANP, PDC, MCM8, PRMT7, TRRAP, MRPL39, SSTR1, RNASE4,
MAP7D2, SLC25A23, IKBIP, POLD2, C5orf46, EMP3, CFAP221, C19orf53, PLCZ1, FANCC, ADAT2, SFT2D2, PAPLN, HDDC3, ELL, CSRP3, CPT1B, HNRNPF, SPEF1, RCBTB2, UPK1B, TPRG1L, ERCC4, FBLIM1, CCS,
CADPS, CPLX4, ART4, ACSM3, MTMR10, SLCO1A2, NARS1, TBC1D10B, GPR55, PRMT2IP, INO80, EEA1, CFH, VWA5B2, NUBP1, TXN2, BACC1, FOXF1, OR51E1, SEPHS1, TMEM63A, ENAM, SASS6, CASKIN2, PLD2,
LY6E, PDZK1IP1, SUN3, AP3S1, ACTA1, ZNF446, NAB1, P2RY12, H3C15, MTHFD2, COMMD3-BMI1, CBR1, LMBR1L, SORCS3, TNFRSF11B, LEFTY1, MAPK8IP2, GINS4, IAPP, CISD2, MYO1C, ITGB4, CDK14, EGLN2, KAT2B,
PAF1, SSH2, P2RY13, BCKDK, WWC1, ALS2CL, TADA2A, DUOXA1, MAN2A1, PHLDA1, THBS1, PHKB, RBM48, ATAD2, ARHGAP17, NFKB2, ARHGAP22, MRPL12, FANCB, UTRN, EGFL8, PELI3, XPNPEP1, SPTY2D1, SBF1,
EFR3A, GTPBP2, TRMT6, C2CD4A, UBE2F, PAK2, HACL1, MRPS5, GCGR, SDC4, TRIP4, METAP1D, DMTF1, RFC3, CDO1, DHDH, GLTP, LDHC, CSHL1, RDH14, TBPL1, ACCS, SNED1, RAF1, NPR3,
SLC7A5, PRR14L, TMEM25, TIGD3, SIAH3, PACRGL, C5orf47, NKAIN1, BFSP1, RGL2, CWC15, CSNK1E, SLC34A1, TMEM253, ACOT4, PUM3, ADAMTS2, ASGR2, UGT1A3, POU2AF1, TOP3B, HSD17B13, SERPING1, NPC1L1, DENND1C,
TMEM116, HORMAD1, FAM76A, SFTPA1, LTB4R, MEP1A, PIGQ, UNC119, COL9A1, TGM1, MED27, MRPL17, OAS1, SYNGR2, THEM5, PLA2G4B, GTF2H1, DTYMK, HLA-DQA1, TBC1D23, TLCD4, ZNF22, ST7, SBNO2, KY,
GFAP, TMA16, GBP4, ARHGEF2, GPN3, DNAAF5, WSCD1, THBD, SPAG1, RTL1, TICRR, NLRX1, ANKRD61, KMT5C, HCK, LSM12, HOOK3, IDS, OSBPL2, NMRK1, CPVL, DYDC1, CMTM5, SPATA16, CFAP418,
HEPACAM2, PFDN2, ANKRD49, RPAP2, MBD1, FAM171A2, BICRA, KCNJ8, PIGF, YIPF4, ASF1B, PLPP4, EIF4E2, EZH1, KDF1, MAN2C1, FBXO32, PACS2, GPR143, DDT, ITPKC, ADHFE1, ANXA11, CXCL12, SELL,
CHAD, BANK1, CAB39, STXBP5L, ORMDL3, ZNF627, NAT1, GSDME, MBNL3, NRAP, ZNF106, ADAM11, STK11IP, BCL6, FXYD5, HOXD9, CDCP2, C19orf25, ADAMTSL5, ADAP1, TMEM39B, PTTG1, SLC38A7, MIEN1, BMP5,
OR10P1, MRPS18B, FASTKD4, MORN2, GFI1B, APEX2, RPS6KA6, FAM228A, VANGL2, TREX1, SYCN, MEDAG, ACTN4, DAAM1, GJB6, IL17RD, CAPZA3, FBXO2, ADH1C, GATA2, PNPO, JAK2, NUTF2, TJAP1, OSR1,
SLC7A6OS, GLP1R, GPR75, TSG101, TSHZ1, CD248, TNRC6A, KDM2B, CEP63, DCP2, SERPIND1, RUSC1, MGAT1, TMEM267, TWSG1, CMTM8, UBE2A, MED7, ERICH6B, TMUB1, VAMP8, SLC10A3, GGACT, ANO9, VARS1,
ZDHHC9, ARHGAP4, COA8, ARHGAP9, EFHD1, HAUS4, ARMCX2, ZNF296, BTC, CBX3, MFN2, BSPRY, CRABP2, CCN2, QKI, ANXA5, DUOXA2, NDRG1, ANLN, SCPEP1, GLS, SMIM8, IGFBP5, ZC3H12A, PAK1,
WDHD1, STK31, BCCIP, PGLYRP1, MFNG, DNASE1L3, BFAR, HECA, NDUFAF1, ACR, EXOSC3, CCDC81, TUT4, CHD4, GPRC5B, METRNL, ANXA1, MYOC, SLC13A3, SLC25A24, RPF2, SLC19A1, NFE2L1, TTC23L, ALDH1A2,
STEAP3, NAB2, TLE1, NEFL, PLEK2, METTL14, HSPB8, CDC27, TAF6L, TCF21, SOFU1, SMOC1, PINX1, CYP1A2, DMRT3, LEO1, ALG14, SV2B, SDR39U1, CNN1, CRIPTO, TIMM10B, SIRT5, PROP1, SYPL1,
UBE2M, S100A16, CTNNAL1, CA3, SLC2A8, TIMD4, MRI1, HGD, XXYLT1, NDUFB9, SMS, TANGO2, PUSL1, CREM, RAB39A, DERA, TEX55, GPN2, PPRC1, PPP4C, ZFYVE19, TMEM161B, CIAO3, C3, C1orf174,
HAS1, ARMCX1, HAGH, NMUR1, ELOVL3, ZC2HC1C, PRKAB1, C1GALT1, FBP2, GFRA4, WWC2, DSN1, FAM178B, MUS81, GPR34, RIOK1, CSNK2A1, CCN5, DOK1, PLAC1, SLC4A2, PTK6, FABP5, PRKCSH, GLE1,
CARNS1, NUDT9, RBM46, AKT1S1, BORA, A4GNT, FERD3L, RALY, DMRT2, SLC22A8, OR51I1, TEK, COPE, TMC1, PRR5L, ZCCHC24, SERPINA6, UTS2R, C5AR2, ZNF707, SLC45A3, CAVIN2, ZNF354A, OR52H1, BTN1A1,
REEP6, MPO, ZFP42, PPP1R14D, APOBEC3B, GPX7, KIAA1614, GGN, ASIC5, SEMA6D, CTHRC1, LRSAM1, LAMA5, DRAM2, CCN4, PIAS2, EPHX1, ALMS1, ABCG2, AP4B1, LARGE2, PTDSS2, RIPPLY3, TRPT1, CHIC2,
SLC4A9, DCTN3, LPCAT1, TRIB3, MOSPD1, EFEMP2, NDUFS1, ANO1, VSIG1, PROC, EIF3I, BCAN, ACTB, ETFDH, MYL6, MDFI, RUBCNL, FBXO8, NCSTN, NEU2, CHIA, ADAMTS7, COPS5, CCL19, LRG1,
ZBTB41, SHOC1, HYAL1, ANGPT1, ACO2, SLC44A5, OTUD6B, TEX26, NIM1K, UBL7, CRP, AHCYL2, CPA1, SHBG, MUSTN1, CYP3A5, PDE1C, STMN4, ITIH2, C1orf198, MRPL58, PTGR1, APOC4, C8orf33, PTGFR,
MANBAL, SLC2A5, SLC27A3, MON1B, COL6A2, GRK1, IDH3B, PPM1E, YIPF6, TNK1, ZSWIM3, SLC39A2, TFB1M, GNAS, PLEKHG3, CCR5, DAAM2, NUPR1, TLR6, IFRD2, PRELID3B, KIF17, PAN3, GRK6, CALR,
SPTB, LAIR1, IL21, VMA22, ENPP6, GZMH, TMEM144, HMGXB3, TMBIM6, CYP11A1, LYG1, DHRS11, ADRB2, VSX1, AOC2, ARL9, NAALADL2, TBL3, LIPE, SSRP1, RAB19, MMRN1, SI, HECTD1, RASSF5,
CCNO, TTLL3, CRBN, CA14, TMC6, RFTN1, CABCOCO1, STAMBPL1, FAM149B1, PIK3C2G, WDR76, SMYD4, PLA2G4A, DPPA4, HR, TAS2R1, PLEKHA1, VKORC1, ABHD12, NEU1, DTNA, BIK, NAGA, UPP2, DBP,
ART5, RALGPS2, TNFRSF14, AQP4, BCKDHB, LAP3, RAB27A, CORO1B, ZNF726, OCRL, SPIDR, FBP1, ZNF618, IL36R, TECR, SPON1, WDR41, METTL18, SKIC3, DDI2, LMO2, KLC2, PSKH1, CD226, AP1G2,
VTN, ZPLD1, PRRG1, CD320, IL17RB, MB21D2, ZNF397, ZBTB14, KDM4C, DLGAP4, VAX2, HTR2A, C16orf54, PELI2, FAM217A, GPR84, FABP12, MRPL45, RADIL, MAPK6, VSNL1, FERRY3, EID3, IRX2, ARHGAP21,
GSN, TMTC3, GSK3B, ZNF14, GNPDA2, ZNG1A, MACROH2A2, DNASE2, AIMP2, WFDC1, DPM3, TAFA3, ADI1, TLR2, TMC7, RPS6KA4, CELA2A, FLT3, CCT6B, LYZL4, TAX1BP1, ADORA3, SERPINI2, TPGS1, APC,
LAT, GPC6, LTN1, THY1, TATDN1, ACTL6B, ZNF507, DDO, LHFPL6, TPST2, CD4, TMEM37, PDCD11, PYGL, DNAJC5G, DLX5, SDR16C5, COL1A2, FGFBP1, MEF2B, BCL2L13, C11orf87, ASPDH, RPL10, ALDOA,
NME3, GOLT1B, SLC22A12, FGG, FCGR2A, MALT1, PPEF2, C1orf56, ENG, PLCH2, CD96, OR1L8, ZCCHC2, TMEM140, VN1R4, DPP8, PRXL2B, NHERF1, GDPD3, TSPAN8, ECH1, OR9A2, SFRP4, GET3, EFCAB14,
LIAS, TMEM60, PCBD2, GPR142, GARRE1, LINGO4, MGARP, NGDN, NPHP1, PARP3, ADGRG7, OPLAH, NOD1, FGFR4, ENOX2, SOX6, SPRY1, CTIF, CDCA5, ZNF750, HOXC8, PRDM4, COX14, SLC26A6, AKAP14,
CCDC66, CREB3L1, PKD1L3, MEFV, SPATA9, GTF2I, TAGLN2, ZC3HC1, ESAM, CHRNB1, ACER2, CLDN8, DHRS7C, CD8B, DHCR7, STAT2, AHSG, VAMP5, STBD1, BHLHA15, ATP10A, DEPP1, MRPL18, STRC, PTN,
ADAD1, SEC16B, CARMIL2, SUN5, CLN6, ICAM1, MAPK8, RRP36, CLK1, ADAMTS1, CCDC198, BCAT2, NDUFV3, NVL, MRPL32, DCXR, CRHR1, FGL2, WDR27, ELAVL3, BLVRA, THOC2, HSPBP1, CDX1, HVCN1,
CAPZB, AGXT, SLAMF9, MYOZ1, MAK16, CEACAM20, GUSB, ALDH1L2, ANGEL2, C19orf47, EMCN, DCBLD1, SURF6, CKAP5, PGM2, ZDHHC4, AIG1, CACNA1D, PADI6, LOC390937, HSF5, SH2D1A, FHIT, NEUROG1, ALKBH3,
BTNL2, PPP1CB, ZNF35, ABCB4, LYZ, MAP4K4, COL13A1, EEIG1, SNX24, S100B, MEOX1, STK25, KIAA0513, IL1R2, AADAT, DTNBP1, WDR72, USP16, PLIN5, STON1, NOP53, TSPYL4, ARMH1, SLAIN1, IMPA2,
CCR10, CYP51A1, RDX, SEPTIN3, LOC102723903, EXOC2, NAT8, CCT7, MS4A6A, MGAT5, NHERF4, TSEN2, CDC14A, GSTM4, TUBB4A, NUMA1, ZNF511, RFT1, SH3BP2, SLC25A32, ZBTB24, UNG, MIOX, CHCHD6, STARD5,
F3, C1S, CYP27A1, CCDC60, TBC1D31, FMO1, MTMR9, CD5, GSTA3, ICAM4, FANCI, EHHADH, GPR137, BTF3L4, EHD1, CCNA2, GPBAR1, NAPEPLD, FCHO2, HYCC2, GHRL, NPFFR2, PXK, CTSE, MTARC1,
HSD17B7, RASSF8, CCNB2, ATP6V1D, CIDEB, MCM5, ALOXE3, SNX11, REC114, MELTF, MYBPC2, CCNA1, RNF170, SLC10A7, BTK, G6PC2, P3H1, HSF2, DNA2, HAUS1, RGS1, MRTO4, TRAM1, SNAPC3, NAA15,
GRAP2, SLC7A2, ACADS, EIF3B, KRTDAP, SLC19A2, SLC29A3, CMTM3, BRI3BP, DTX1, NDE1, RASSF9, PRELP, SERINC3, CIB3, HOXC11, TXNIP, TCP1, CDC42EP5, SAV1, GGPS1, MORN3, ZDHHC13, SAXO1, LPAR1,
NKAIN3, LAMTOR1, GARIN5B, FCRL5, PLSCR1, RMDN2, ATXN7, COL14A1, CFAP36, GUCA1B, ALX1, PRCP, RBM47, C1QTNF5, TINAGL1, GAS1, WFDC9, RUFY1, ZNF790, TMEM100, GNG11, VRK2, CIAPIN1, B3GNT3, DNAJC13,
VMO1, ID3, ESRRG, RNF180, CABP7, CRTAP, ATP6V1B1, ZSCAN22, GSDMD, KRT71, ATP1B3, NR1D1, SLC51A, LATS1, UBL4B, LIPH, PEX5, ZCCHC4, TRIP13, TMEM97, RAB13, FOXO1, CSTPP1, MPG, CDCP1,
SOX5, BRDT, LIPF, ZNF569, HOXB13, CHPT1, PLD4, ASB13, TM4SF4, KCNJ1, CEP41, KLRG1, DIABLO, BGN, AQR, BAX, PLEKHM1, REEP4, EIF4A2, TSFM, RASIP1, FGF3, COL27A1, COX7A2, TMEM72,
ZNF804B, ZKSCAN5, SCARA5, CDK4, ATP1A2, SMURF2, TCEA3, CMC2, NAPRT, CYP39A1, KIF18A, ZNF436, CSNK2B, EML6, MCTS1, PWWP2B, MAP7D3, PARP9, MCEE, MVB12B, LOC101929469, SSPN, MMP13, DPPA5, UACA,
TRDN, BTG3, SNX14, BCL9L, PLA2G2C, ZNF235, BBS2, SDS, HEY2, ABCD4, AOAH, TMTC4, SLC31A1, VWA5A, SEC31B, TMEM79, TMEM50B, POLK, LECT2, RHEBL1, IDNK, GLUD1, NXNL2, NOP9, POU3F2,
ACP2, ZNF420, SYT13, GDF9, ARMH4, ATP6V0A1, TPD52L3, GLMP, MCCC2, PMP22, RNF224, WASHC5, RBM4, HDAC10, ATG3, CXCR2, SMARCA4, ADCY4, CATSPER3, PELI1, SRGAP3, TIPE1, OLFML3, CST9L, CCNE2,
ABCF2, IGF2BP3, MUC13, THRSP, BUB1, ICOS, PLA2G10, KIF12, FABP3, TGFB3, PIK3R2, MRPL1, MEX3A, TREX2, SERPINA7, SYNE1, CNBD2, CACNG1, SLC25A45, HAPLN4, TRIM54, ACSL3, TMED4, CDC50B, OTOP1,
RASSF6, LARP4B, GIT2, ABHD5, P2RY2, RBP1, RAB12, ZNF260, GNB2, CPN1, PHTF2, CLDN6, CD302, WDR5B, MAST3, PSCA, KCNU1, RNPEPL1, BCL2L14
